secondary
Homo sapiens, Harmonizome dataset GeneRIF Biological Term Annotations

Set type: biological term
Association: gene-biological term associations from literature-supported statements describing functions of genes
Measurement: association by literature curation

Genes (585):
PRKG2, ABCA1, ASTL, TGM5, IGF1R, CYP2E1, PDGFRB, RNASE1, SCN5A, MYH9, CSF3R, MMP19, CBL, CYP4V2, SLC38A8, KCNJ8, CD40, CITED4, EGFR, LEPQTL1, PLAUR, JAK2, AVP, CDKAL1, AKT1,
MUSK, H4C16, SHBG, TERT, CD79B, RBP4, MEFV, CEBPE, MET, AQP1, FOXL2, GUCY2C, NPY1R, ADAMTS13, OCA2, FERMT2, TBK1, IRF4, SNCA, LEPR, SLC39A8, SERPINE1, MYOC, HCN1, FGFR2,
SLC29A1, PAX8, GPD1L, IGFBP3, CDKL5, TNFAIP3, PAX6, UBTF, FCGR2B, RIF1, IL10, FERMT3, MEF2A, NEK2, TMPRSS6, SRRM1, F8, TOMM40, PCNA, SCARB1, IL4, TOP1, LAMP1, APOE, KCNE2,
ST6GAL1, CLDN4, CFD, DCK, CNOT1, HRH4, CFHR5, AMELX, ABL1, FBN1, ST3GAL5, GATA2, E2F1, BMI1, TLR9, TPMT, USP6, MAFB, IL24, MYH7, ANXA5, CNOT3, PNLIP, CHRNE, HMGB1,
SFTPA1, CRYAA, FXYD5, CDKN1B, IDH2, PROC, CYP2C19, MARCKS, AQP4, CBLIF, MMP13, GUCA2A, ELAVL1, CTLA4, CD59, PKP1, AICDA, LAMA2, COTL1, RASGRP1, TRPM6, KRAS, NPPB, A2M, CNR1,
RB1, NODAL, FTO, PLA2R1, DNMT3B, DDX3X, GAS1, SELPLG, FLT3, STXBP2, KCNH2, KLF1, RAD18, PTRH1, FGF2, PRNP, EIF4A1, IL27, APEX1, APOC2, TLR4, PDGFRA, MIR21, TNF, TFRC,
SULT1A1, PIK3CA, CNOT2, DEFB1, ETFDH, IL21, GCG, ADIPOQ, ABCA4, PCA3, ITGB3, TGFBI, GCDH, IBSP, FADD, CLDN3, CLU, GLA, NPPA, AHSP, SLC31A1, RALA, JAK3, CEBPA, PSEN1,
ZEB1, NSMAF, ATP1A1, BCL2, TIMD4, SLC22A1, FGFR1, HPRT1, CDKN2A, LYN, SRA1, MPV17, EIF2AK3, GMDS, SMARCC1, SIGMAR1, ENTPD6, CCL21, NR4A2, ITGB2, RAD51, CFTR, CCND1, TNC, VDR,
KCNE1, SLC46A1, EXT1, C4BPB, PRKAR1A, FECH, CRP, DAPK1, YBX1, MICA, NRAS, COL17A1, GDF9, CD177, PTPRC, TP63, IL33R, GPBAR1, S100B, HBB, NEWENTRY, GJC2, GRIA2, IDH1, CD86,
TET2, MIR10B, POMK, CYBB, ABCC2, IGK, NOTCH1, JUND, ADIPOR2, PAX2, MTHFR, CASP1, CFLAR, TSHR, AOC3, BAG1, SQSTM1, NLRP3, MCOLN1, GFI1, IDO1, RAB11FIP5, TCF7L2, TGFB1, MOV10,
IFNA1, RPL19, TNFSF13B, CXADR, TWF1, OPTN, SLPI, APOA1, CBS, TBX21, MPZ, NTRK2, PRLR, GTF2F1, SSB, FSHR, NLRP12, CYP19A1, G6PD, PPP3CA, MT-ND5, MED12, DNMT3A, THRB, AS3MT,
TACR1, TRPM1, IGFBP4, MIR379, TIMM50, BRAF, SPP1, IGFBP2, GDNF, IVL, ADIPOR1, NR5A1, MN1, PREPL, IL17A, LACRT, TLR2, RBM39, EDN1, FOXA2, CDC42, PDCD5, ETV6, MMP2, MDM2,
LTF, CTNNB1, ATM, PURA, HIF1A, PARK7, PGF, ACE, POLR2A, ITGAV, HSF1, OPRM1, TP53, CASR, IL6, CDC73, RHCG, RAC1, IFNG, TGFB2, PRKDC, GAS6, ALKBH1, SPHK1, LYZ,
EIF4H, APOB, ITGA7, LOXL1, GSTT1, NOS3, CAV1, BRCA2, HGF, BMP2, GAD2, KIF1A, FABP1, TGFBR1, ENG, FGF23, ANXA1, BCR, BTNL2, BRD2, GSTM1, AIMP1, GNB3, PRSS21, CD151,
HAMP, FKRP, CPEB3, ROCK1, ADORA2A, B2M, THPO, HSD17B14, PRKCD, ATP6V0D2, CHEK2, MYCN, PPARG, TNFRSF4, S1PR1, SLC9A1, KLF5, INSR, CCR5, TNFRSF25, KIR3DL1, TTR, CXCL12, HMOX1, CSF3,
CUX1, NOS2, CDKN1A, GAA, GP6, SFTPA2, CST3, SLC23A2, PTH, SPHK2, REN, MAPT, MIR10A, PLG, TREM1, BRCA1, HRAS, MYC, HLA-DQB1, EBI3, TIMP1, VIM, NKX2-1, EZH2, INF2,
HLA-DRB1, ENPP2, FIP1L1, COMT, ASIC1, CXCL8, SLC15A1, LALBA, RHEB, ADAM10, NAGS, F5, IRF3, APOA2, TLR3, IL11, CHI3L1, FUBP1, TGFBR2, NADK2, CLDN1, RUNX1, GTF2H2, PTPN11, LEAP2,
PPP3R1, TTN, CTDP1, FTL, STAT3, DPP4, HDAC1, SUMF1, NCR2, APLN, ONECUT1, ITSN1, BDNF, CLEC1B, STAT5B, ABCC8, EIF4A2, CXCL5, CD55, SCG5, PRDM16, PTPN6, RET, MMP7, ANGPT1,
CTSL, ACAT1, CCL2, JUN, FASLG, MST1, KDM1A, PAEP, TCF3, TIMP2, PANX1, DPYSL5, GPT, SLC26A3, SERPINC1, TGFBR3, PKD1, DCLRE1C, ATP6V0D1, NF1, TNFRSF1A, COQ2, DKK1, MSH2, PRPS1,
CBFA2T3, RIGI, LCT, CDH1, CD22, APP, TH, TNFRSF11B, MPO, EMP3, VEGFA, CCL20, LTBP2, FLG, IGF1, KMT2A, MMP9, DNAH5, GDF15, MLH1, PON1, FLT4, GC, FAS, AMH,
MIF, LPL, HFE, ATP2B3, PMS2, S1PR5, GRK2, TPM3, IKZF1, ITGB1, ARFGEF2, ERG, CIITA, ZNF350, DNMT1, HLA-A, ST3GAL3, IAPP, ITPR1, NUCLEOLIN, LTA, KCNQ1, LMNA, RPA1, KIT,
ALB, EXT2, IGHV3-21, RHD, ALPL, EIF2AK2, RXFP2, F2, EIF4B, MTOR, IL1B, PDCD1, PEAR1, IL22, NDRG2, ESR1, CAPN3, MRE11, S1PR2, CYP1A2, GAST, NPR1, PTEN, TIMP3, MEG3,
RHAG, CSTB, FCRL5, KL, IKBKG, ENO2, SETBP1, HNRNPK, PRL, ABCG8, KCNJ11, RBBP8, GSTA1, ADRB1, TBXA2R, ERBB2, AQP8, IL2, TMEM18, RSAD2, SNAI1, SLC6A4, RHOA, C4B, STXBP3,
CD80, SERPINA3, LDLR, ASXL1, SELP, BMP7, THBD, HLA-B, S1PR3, ALK
